Organism: Drosophila melanogaster
Source: FlyBase gene groups

Odorant receptors (OR) (60):
- Or10a (Odorant receptor 10a)
- Or13a (Odorant receptor 13a)
- Or19a (Odorant receptor 19a)
- Or19b (Odorant receptor 19b)
- Or1a (Odorant receptor 1a)
- Or22a (Odorant receptor 22a)
- Or22b (Odorant receptor 22b)
- Or22c (Odorant receptor 22c)
- Or23a (Odorant receptor 23a)
- Or24a (Odorant receptor 24a)
- Or2a (Odorant receptor 2a)
- Or30a (Odorant receptor 30a)
- Or33a (Odorant receptor 33a)
- Or33b (Odorant receptor 33b)
- Or33c (Odorant receptor 33c)
- Or35a (Odorant receptor 35a)
- Or42a (Odorant receptor 42a)
- Or42b (Odorant receptor 42b)
- Or43a (Odorant receptor 43a)
- Or43b (Odorant receptor 43b)
- Or45a (Odorant receptor 45a)
- Or45b (Odorant receptor 45b)
- Or46a (Odorant receptor 46a)
- Or47a (Odorant receptor 47a)
- Or47b (Odorant receptor 47b)
- Or49a (Odorant receptor 49a)
- Or49b (Odorant receptor 49b)
- Or56a (Odorant receptor 56a)
- Or59a (Odorant receptor 59a)
- Or59b (Odorant receptor 59b)
- Or59c (Odorant receptor 59c)
- Or63a (Odorant receptor 63a)
- Or65a (Odorant receptor 65a)
- Or65b (Odorant receptor 65b)
- Or65c (Odorant receptor 65c)
- Or67a (Odorant receptor 67a)
- Or67b (Odorant receptor 67b)
- Or67c (Odorant receptor 67c)
- Or67d (Odorant receptor 67d)
- Or69a (Odorant receptor 69a)
- Or71a (Odorant receptor 71a)
- Or74a (Odorant receptor 74a)
- Or7a (Odorant receptor 7a)
- Or82a (Odorant receptor 82a)
- Or83a (Odorant receptor 83a)
- Or83c (Odorant receptor 83c)
- Or85a (Odorant receptor 85a)
- Or85b (Odorant receptor 85b)
- Or85c (Odorant receptor 85c)
- Or85d (Odorant receptor 85d)
- Or85e (Odorant receptor 85e)
- Or85f (Odorant receptor 85f)
- Or88a (Odorant receptor 88a)
- Or92a (Odorant receptor 92a)
- Or94a (Odorant receptor 94a)
- Or94b (Odorant receptor 94b)
- Or98a (Odorant receptor 98a)
- Or98b (Odorant receptor 98b)
- Or9a (Odorant receptor 9a)
- Orco (Odorant receptor co-receptor)

Transient receptor potential ion channels (TRP) (17):
- iav (inactive)
- Pkd2 (Polycystic kidney disease 2)
- Trpm (Transient receptor potential cation channel, subfamily M)
- nan (nanchung)
- pain (painless)
- pyx (pyrexia)
- wtrw (water witch)
- Trpml (Transient receptor potential cation channel, mucolipin)
- TrpA1 (Transient receptor potential cation channel A1)
- nompC (no mechanoreceptor potential C)
- Trpgamma (Transient receptor potential cation channel gamma)
- brv1 (brivido-1)
- brv3 (brivido-3)
- brv2 (brivido-2)
- trpl (transient receptor potential-like)
- trp (transient receptor potential)
- CG42638 (uncharacterized protein)

Romo1 family (ROMO1) (1):
CG6878

Piezo ion channels (PIEZO) (2):
- Piezo (piezo)
- Pzl (Piezo-like)

Tmem63 mechanically activated ion channel subunits (MA63) (1):
- Tmem63 (Transmembrane protein 63)

Nicotinic acetylcholine receptor subunits (NACHR) (10):
nAChRalpha5 nAChRalpha7 nAChRalpha2 nAChRbeta2 nAChRalpha1 nAChRbeta3 nAChRalpha4 nAChRbeta1 nAChRalpha6 nAChRalpha3

Sodium leak channel complex (NALCN) (4):
Mid1, na, unc79, unc80

Transmembrane channel-like family subunits (TMCL) (1):
Tmc

Sodium channel-like cation channel subunits (SC) (1):
NaCP60E

Polycystin cation channel family (PCC) (7):
CG30048, brv2, brv3, Pkd2, CG42685, PRY, brv1

Mpv17/pmp22 channel family (PMP22-MPV17) (10):
- CG12355 (uncharacterized protein)
- CG14777 (uncharacterized protein)
- CG14778 (uncharacterized protein)
- CG1662 (uncharacterized protein)
- CG32262 (uncharacterized protein)
- CG32263 (uncharacterized protein)
- CG5906 (uncharacterized protein)
- CG7970 (uncharacterized protein)
- Mpv17 (Mitochondrial inner membrane protein MPV17)
- plh (pasang lhamu)

Cyclic nucleotide-gated channel subunits (CNG) (4):
- CG42260 (uncharacterized protein)
- CngA (Cyclic nucleotide-gated ion channel subunit A)
- CngB (Cyclic nucleotide-gated ion channel subunit B)
- Cngl (Cyclic nucleotide-gated ion channel-like)

Gene group: Non-selective cation channel subunits (NSCC)
Identifier: FBgg0000586
Parent terms: subgroup of Ion channels by conductance (ICC)
Child terms with annotated genes: Odorant receptors (OR) (60); Transient receptor potential ion channels (TRP) (17); Romo1 family (ROMO1) (1); Piezo ion channels (PIEZO) (2); Tmem63 mechanically activated ion channel subunits (MA63) (1); Nicotinic acetylcholine receptor subunits (NACHR) (10); Sodium leak channel complex (NALCN) (4); Transmembrane channel-like family subunits (TMCL) (1); Sodium channel-like cation channel subunits (SC) (1); Polycystin cation channel family (PCC) (7); Mpv17/pmp22 channel family (PMP22-MPV17) (10); Cyclic nucleotide-gated channel subunits (CNG) (4)
